Neoplasm Metastasis
Homo sapiens, Harmonizome dataset HuGE Navigator Gene-Phenotype Associations

Set type: phenotype
Association: gene-phenotype associations by automated GWAS curation
Measurement: genetic association by text-mining

Genes (291):
ADRB1, ZMIZ1, SOD2, SIGLEC1, FADS1, ERCC1, PIK3CA, MTA3, MIR219A1, CYP2A6, TEP1, ANXA11, STAT3, CCL5, ESR2, GDF15, XRCC5, IGF1R, MSR1, MIR26A1, RECK, IDH1, NFKB1, CCND1, GSTM1,
LIFR, ACKR2, EREG, NQO1, IL4R, KIT, FCGR2A, MACC1, PRKDC, TFF3, CYP19A1, MGMT, ERBB2, DDX5, MMP7, CDH1, ROCK2, VDR, RET, CTNNB1, IL1A, CASP9, MPO, CCNH, KIR3DL1,
MMS19, PTGS2, H19, FUT8, SERPINE1, CAT, MTHFD1, AGXT, EGFR, CDH13, ABO, TLR2, MMP9, TERT, FCGR1A, F5, MIR100, NR1I3, IGFBP3, TNF, FCGR2B, GRM1, XRCC4, PLPP5, AR,
MIR604, KIR2DS1, UGT1A1, MAP2K2, CYP2D6, MYCL, TNFSF11, DROSHA, BID, PIK3R4, NBN, CCR5, SOCS3, KDR, MIR146A, AURKB, FLT3, IL16, TERF2, MMP1, TNFRSF10B, SPP1, DPYD, MITF, IL10,
FLT1, ABCB1, IGF1, BRCA2, CXCL12, SLC29A1, TLR4, OGG1, ELAC2, MET, ADH1B, HRAS, CASP7, FGFR4, POU5F1B, HIF1A, EGF, ALK, FASLG, BRCA1, SIPA1, PDGFRA, IL6, CASP6, REV3L,
ERCC5, POT1, MDM2, XPO5, ERCC2, KLK3, RRM1, AKT1, SLCO1B1, SRD5A2, TGFB1, ABCC3, XRCC6, IL1RN, FGFR3, LCT, TP53, RAN, PRKAG2, PROM1, CTBP2, ERCC6, NRAS, KIR3DS1, BIRC5,
FCGR3B, MYC, TARBP2, BCL10, CASP3, IRS4, CCL2, BCL2L1, IL17F, TNFRSF10A, C1QA, BAP1, SYK, NOD2, PSMB8, ACKR1, CHEK2, MMP3, AURKA, XRCC1, TNFRSF11A, CDA, FCGR1BP, CHFR, BCL2L11,
SULT1A1, PPARG, MTHFR, CPNE3, FLT4, HNF1B, KIR2DL5A, KCNH2, LINS1, IDH2, ALDH2, TNKS2, IL12A, ABCC2, CASP10, MSMB, CDKN1B, MMP2, TCF7L2, CYP3A5, SELE, WRN, MAP3K1, PSMB9, UGT1A9,
XPC, TYR, PIK3R1, MTR, EPHB6, RRP1B, ACD, CYP2C19, TLR3, NOS3, UGT2B17, ZC3H7A, FCGR3A, WHRN, FADS2, IFNG, CYP1A1, MIR499A, IRF5, GNAS, CDH17, IL1B, CASP8, SDHB, RIPK1,
PRLR, FEN1, EZH2, MAD2L2, PRL, DDX20, GSTT1, BRAF, BCL2L12, MIR196A2, UGT1A6, SOX10, GSTA1, HOXB13, IL17A, ABCG2, VEGFC, RNASE1, SNAI1, ESR1, TERF1, GSTM3, MAOA, TERF2IP, ITGA3,
NME1, TYMS, TOX3, DGCR8, TLR5, XPA, PCA3, FAS, DCLK1, TYRP1, AREG, LSP1, MTOR, KRAS, RAD18, GEMIN4, EPAS1, SLC19A1, VEGFA, ASIP, PPP2R2B, PTEN, CYP3A4, KIR2DS4, NOP14,
FGFR2, MTA1, IL23R, JAZF1, GSTP1, SLC28A3, XRCC3, UGT1A7, MIR423, ADRA2C, KIR2DS5, HLA-B, CTLA4, VHL, TNKS, PIK3R5
